Compound: PD180168
Species: Homo sapiens
Database: Probes & Drugs

Targets (10):
- CCNA1 (cyclin A1): biochemical pActivity 4.5
- CCNA2 (cyclin A2): biochemical pActivity 4.5
- CCNB1 (cyclin B1): biochemical pActivity 4.31
- CCND1 (cyclin D1): biochemical pActivity 4.29
- CCNH (cyclin H): biochemical pActivity 6.1
- CDK1 (cyclin dependent kinase 1): biochemical pActivity 4.31
- CDK2 (cyclin dependent kinase 2): biochemical pActivity 4.5
- CDK6 (cyclin dependent kinase 6): biochemical pActivity 4.29
- CDK7 (cyclin dependent kinase 7): biochemical pActivity 6.1
- PFMRK: biochemical pActivity 6.22
